regulation of immune response (GO:0050776)
Homo sapiens, miEAA, GO Annotations indirect mature

microRNAs (310):
hsa-let-7a-5p, hsa-let-7b-5p, hsa-let-7e-5p, hsa-miR-103a-3p, hsa-miR-106a-3p, hsa-miR-10a-5p, hsa-miR-1200, hsa-miR-1208, hsa-miR-1224-3p, hsa-miR-124-3p, hsa-miR-1247-3p, hsa-miR-1250-3p, hsa-miR-1260b, hsa-miR-127-3p, hsa-miR-1271-5p, hsa-miR-1277-5p, hsa-miR-1278, hsa-miR-1279, hsa-miR-1301-3p, hsa-miR-1306-5p, hsa-miR-136-5p, hsa-miR-137-3p, hsa-miR-138-2-3p, hsa-miR-142-3p, hsa-miR-142-5p,
hsa-miR-146a-5p, hsa-miR-151a-5p, hsa-miR-151b, hsa-miR-155-5p, hsa-miR-15a-5p, hsa-miR-15b-5p, hsa-miR-16-1-3p, hsa-miR-16-5p, hsa-miR-181a-5p, hsa-miR-181b-2-3p, hsa-miR-181b-3p, hsa-miR-181b-5p, hsa-miR-181c-5p, hsa-miR-181d-5p, hsa-miR-1827, hsa-miR-183-5p, hsa-miR-184, hsa-miR-185-5p, hsa-miR-187-3p, hsa-miR-18a-3p, hsa-miR-190a-3p, hsa-miR-1910-3p, hsa-miR-1913, hsa-miR-1915-3p, hsa-miR-195-3p,
hsa-miR-195-5p, hsa-miR-1976, hsa-miR-19a-3p, hsa-miR-205-5p, hsa-miR-21-5p, hsa-miR-218-5p, hsa-miR-219b-3p, hsa-miR-223-3p, hsa-miR-24-3p, hsa-miR-2467-3p, hsa-miR-25-3p, hsa-miR-26b-5p, hsa-miR-27b-3p, hsa-miR-28-5p, hsa-miR-29a-3p, hsa-miR-29b-3p, hsa-miR-29c-3p, hsa-miR-302f, hsa-miR-3065-5p, hsa-miR-30b-5p, hsa-miR-3125, hsa-miR-3150b-3p, hsa-miR-3174, hsa-miR-3178, hsa-miR-3194-3p,
hsa-miR-32-5p, hsa-miR-320a-3p, hsa-miR-324-3p, hsa-miR-326, hsa-miR-328-5p, hsa-miR-335-3p, hsa-miR-335-5p, hsa-miR-337-3p, hsa-miR-339-5p, hsa-miR-33a-3p, hsa-miR-33b-3p, hsa-miR-340-5p, hsa-miR-346, hsa-miR-3606-3p, hsa-miR-3612, hsa-miR-363-3p, hsa-miR-3655, hsa-miR-365a-3p, hsa-miR-365b-3p, hsa-miR-367-3p, hsa-miR-3672, hsa-miR-3674, hsa-miR-369-3p, hsa-miR-371a-3p, hsa-miR-371b-3p,
hsa-miR-374a-5p, hsa-miR-374b-5p, hsa-miR-375-3p, hsa-miR-377-5p, hsa-miR-3916, hsa-miR-3925-5p, hsa-miR-410-3p, hsa-miR-421, hsa-miR-424-5p, hsa-miR-425-5p, hsa-miR-4257, hsa-miR-4261, hsa-miR-4262, hsa-miR-4264, hsa-miR-4271, hsa-miR-4279, hsa-miR-4282, hsa-miR-4284, hsa-miR-4286, hsa-miR-429, hsa-miR-4312, hsa-miR-4323, hsa-miR-4324, hsa-miR-433-3p, hsa-miR-4420,
hsa-miR-4433a-3p, hsa-miR-4447, hsa-miR-4472, hsa-miR-4496, hsa-miR-4514, hsa-miR-451b, hsa-miR-4528, hsa-miR-4649-3p, hsa-miR-4651, hsa-miR-4666b, hsa-miR-4692, hsa-miR-4695-5p, hsa-miR-4697-3p, hsa-miR-4707-3p, hsa-miR-4722-3p, hsa-miR-4722-5p, hsa-miR-4724-5p, hsa-miR-4725-3p, hsa-miR-4726-3p, hsa-miR-4735-5p, hsa-miR-4743-5p, hsa-miR-4756-3p, hsa-miR-4768-3p, hsa-miR-4772-3p, hsa-miR-4775,
hsa-miR-4784, hsa-miR-4785, hsa-miR-4794, hsa-miR-486-3p, hsa-miR-497-5p, hsa-miR-498-5p, hsa-miR-5000-5p, hsa-miR-5001-3p, hsa-miR-5007-3p, hsa-miR-5011-5p, hsa-miR-503-3p, hsa-miR-505-5p, hsa-miR-506-5p, hsa-miR-5091, hsa-miR-510-3p, hsa-miR-511-5p, hsa-miR-513a-3p, hsa-miR-513c-3p, hsa-miR-515-3p, hsa-miR-515-5p, hsa-miR-519e-3p, hsa-miR-519e-5p, hsa-miR-532-5p, hsa-miR-541-3p, hsa-miR-541-5p,
hsa-miR-543, hsa-miR-544a, hsa-miR-544b, hsa-miR-548a-3p, hsa-miR-548a-5p, hsa-miR-548ab, hsa-miR-548ad-5p, hsa-miR-548ae-5p, hsa-miR-548ak, hsa-miR-548am-5p, hsa-miR-548ap-5p, hsa-miR-548aq-5p, hsa-miR-548ar-3p, hsa-miR-548ar-5p, hsa-miR-548as-5p, hsa-miR-548au-5p, hsa-miR-548av-5p, hsa-miR-548ay-5p, hsa-miR-548az-3p, hsa-miR-548b-5p, hsa-miR-548bb-5p, hsa-miR-548c-3p, hsa-miR-548c-5p, hsa-miR-548d-5p, hsa-miR-548e-3p,
hsa-miR-548f-3p, hsa-miR-548h-5p, hsa-miR-548i, hsa-miR-548j-5p, hsa-miR-548k, hsa-miR-548l, hsa-miR-548o-5p, hsa-miR-548w, hsa-miR-548y, hsa-miR-551b-5p, hsa-miR-5580-3p, hsa-miR-5582-3p, hsa-miR-5589-3p, hsa-miR-559, hsa-miR-5590-3p, hsa-miR-561-5p, hsa-miR-5681a, hsa-miR-5682, hsa-miR-5691, hsa-miR-5692b, hsa-miR-5692c, hsa-miR-5701, hsa-miR-5702, hsa-miR-5739, hsa-miR-574-5p,
hsa-miR-577, hsa-miR-580-5p, hsa-miR-590-3p, hsa-miR-6073, hsa-miR-6077, hsa-miR-608, hsa-miR-6086, hsa-miR-622, hsa-miR-642a-3p, hsa-miR-642b-3p, hsa-miR-6499-5p, hsa-miR-650, hsa-miR-6511a-5p, hsa-miR-653-3p, hsa-miR-654-5p, hsa-miR-664a-5p, hsa-miR-665, hsa-miR-671-5p, hsa-miR-6727-3p, hsa-miR-6729-3p, hsa-miR-6740-3p, hsa-miR-6747-3p, hsa-miR-6749-3p, hsa-miR-6750-3p, hsa-miR-6751-5p,
hsa-miR-6752-5p, hsa-miR-6756-5p, hsa-miR-6760-3p, hsa-miR-6764-5p, hsa-miR-6765-3p, hsa-miR-6766-5p, hsa-miR-6769a-5p, hsa-miR-6769b-5p, hsa-miR-6780a-3p, hsa-miR-6780b-5p, hsa-miR-6783-5p, hsa-miR-6791-3p, hsa-miR-6795-5p, hsa-miR-6803-5p, hsa-miR-6805-3p, hsa-miR-6807-5p, hsa-miR-6808-5p, hsa-miR-6818-5p, hsa-miR-6829-3p, hsa-miR-6830-5p, hsa-miR-6835-3p, hsa-miR-6835-5p, hsa-miR-6838-5p, hsa-miR-6840-3p, hsa-miR-6842-5p,
hsa-miR-6859-5p, hsa-miR-6864-3p, hsa-miR-6867-5p, hsa-miR-6869-5p, hsa-miR-6871-3p, hsa-miR-6881-3p, hsa-miR-6885-5p, hsa-miR-6886-5p, hsa-miR-6887-5p, hsa-miR-6893-5p, hsa-miR-7109-5p, hsa-miR-7110-5p, hsa-miR-7113-3p, hsa-miR-7153-3p, hsa-miR-7159-5p, hsa-miR-762, hsa-miR-767-5p, hsa-miR-7977, hsa-miR-802, hsa-miR-8054, hsa-miR-873-3p, hsa-miR-873-5p, hsa-miR-877-3p, hsa-miR-889-3p, hsa-miR-9-5p,
hsa-miR-921, hsa-miR-922, hsa-miR-92a-2-5p, hsa-miR-92a-3p, hsa-miR-92b-3p, hsa-miR-93-3p, hsa-miR-937-5p, hsa-miR-940, hsa-miR-942-5p, hsa-miR-96-5p
